Gene list: Positive Regulation of Signal Transduction (GO:0009967)
Species: Homo sapiens
Database: Enrichr library GO Biological Process 2026
Set type: genes annotated to a Gene Ontology biological process
Resource: http://www.geneontology.org/

Genes (283):
RSPO3, LOXL3, ZMIZ1, ING5, DEPDC1B, IFNB1, LANCL2, SASH1, PTPRC, SMURF1, ESM1, GHRHR, SLC39A14, CCL2, F7, NRXN1, IRS1, PRKCA, C3, NPTN, LIMS1, CDKN2AIP, PPARG, DYRK2, TGFB1,
CRBN, ATP6V0C, SIRT1, ARRB2, CCDC134, FLNA, SFRP1, ZBTB7B, LAMA2, CRADD, PLCG2, JAG1, TTC23, LAMB1, SLC2A4, WNT1, HHAT, LAMB2, MACF1, NID1, STX1B, UCHL5, RBPJ, ARMC9, PTK2B,
CD180, MAPK1, CYP27A1, ITGAV, PRNP, GRIN2D, PLPP3, JAK2, HSP90B1, PRKD2, TSPAN14, SHH, GDF2, GATA3, ROBO1, NOTCH2NLA, TP73, DLL4, SHANK1, FAS, SLC8A2, TRIM44, CDH5, LY86, LAMA1,
KANK1, MESP1, GRIN2B, GRK2, GKAP1, GRIN1, SPIN1, ADGRG1, TP63, HOMER1, ENHO, TRAF7, ARNT, SKI, MGAT5, CHRNA7, EPHB2, SMARCB1, PTPRJ, ITGB1BP1, SP1, SMOC2, EFNA1, RPS3, CDK1,
KIF3A, ERFE, GATA5, APP, ULK4, CCBE1, TMEM132A, PDCL, IL7R, C1QTNF12, UBE2N, DLG5, RSPO2, TSPAN5, TEK, FGFR2, SHANK3, LIF, RMP64, PRKCI, IL1B, DAB2IP, ILK, SMARCA4, POGLUT1,
VTN, LAMC1, CD80, FOLH1, BMP6, TNFSF11, NOTCH2NLC, SMURF2, NLGN2, HHEX, LIMS2, RIMS2, AAK1, EVC, SORL1, TERT, HIF1A, CSNK2A1, ACVRL1, MBD5, RIMS1, NECAB2, SCIMP, CDH3, GHRH,
DCDC2, TPD52L1, SETD7, IFNG, ARRB1, DISC1, TRIM39, ROBO2, IL1R1, IL6, IL7, AGPAT1, ITGA5, GPER1, LY96, PDE6H, BOC, PCDH11Y, CCN3, EPHA4, IGF1, SNX5, ULK3, RSPO4, TGFB2,
IL6ST, DSTYK, NLGN3, TREM2, CCR2, PIH1D1, PRKCB, AXL, FGFBP3, ATP6AP2, TXNDC15, HAND2, CD63, GH1, PDCD10, PTEN, ZRANB1, RAB34, CRLF2, WLS, TSLP, TUBD1, NOS3, MRPL4, VWF,
ATP6V1C2, DRC4, FGF1, RSPO1, DACT1, ADIPOQ, EMP2, ACVR1, ZDHHC5, CUX2, SULF2, DLG4, KLK6, RELN, CDC73, TMEM216, KLK5, PRKCZ, TEDC1, ITGB3, STAT3, KIF7, ITGB1, VEGFA, TLR2,
SALL1, LGR6, EPN2, JCAD, BDNF, ADAMTS3, ADRB2, CD226, NLK, VEGFB, CDON, WNT7A, TGFBR1, WNT5A, PHIP, SULF1, MYORG, PHB1, AGPAT2, GHRL, BMP2K, GRB10, SCUBE2, SORBS1, NOTCH2NLB,
CIBAR1, GRIN2A, HSD11B2, INS, UBE2V1, TM2D3, CCDC66, TEDC2, PROX1, NOD2, KLK14, PTPN11, DLL1, GRIN2C, GREM1, CCL5, SCARB1, CLEC6A, NLGN1, F3, CD74, STK36, SRC, MT3, CTSH,
GAS1, PECAM1, TMEM108, GAS6, BMP2, IGF2, JAG2, PDE6G
